microRNA set: positive regulation of vascular associated smooth muscle cell differentiation involved in phenotypic switching (GO:1905932)
Species: Rattus norvegicus
Database: miEAA, GO Annotations mature

microRNAs (1):
- rno-miR-18a-5p
